Organism: Rattus norvegicus
Source: Gene Ontology annotations
Aspect: biological process
Evidence codes: IEA electronic annotation; ISO sequence orthology

Genes annotated directly (1):
- Tox (thymocyte selection-associated high mobility group box): involved in, IEA; ISO

GO term: CD4-positive, CD25-positive, alpha-beta regulatory T cell lineage commitment
The process in which a CD4-positive, alpha-beta T cell becomes committed to becoming a CD4-positive, CD25-positive, alpha-beta regulatory T cell.
Identifier: GO:0002362
Synonyms: CD4-positive, CD25-positive, alpha-beta regulatory T lymphocyte lineage commitment; CD4-positive, CD25-positive, alpha-beta regulatory T-cell lineage commitment; CD4-positive, CD25-positive, alpha-beta regulatory T-lymphocyte lineage commitment
Parent terms: is a CD4-positive, alpha-beta T cell lineage commitment; part of CD4-positive, CD25-positive, alpha-beta regulatory T cell differentiation
